Organism: Homo sapiens
Source: ChIP-Atlas target genes
Method: ChIP-seq peaks within 1 kb of the transcription start site, averaged over public experiments; at most 1,000 genes are listed

Genes ranked by mean peak score (1000):
FCHO2, COLEC10, GRK6, EIF2AK1, DNPEP, TFAP4, UBALD2, RTN2, YPEL3, ETV5, CBLL1, FDFT1, RNF44, ERG, S100A13, TPRG1L, JAK1, FAM53C, CDC25C, CCDC102B, PCMTD2, SHC2, SPIDR, NDUFAF6, CCNE2,
CCNE1, HACL1, BTD, HIBADH, TRIB1, OTUD1, FIS1, TRMT61A, FGD4, MTMR14, SLC25A36, DEK, MINK1, RAD21, SOX12, CTSF, TXNIP, EHBP1, ABTB1, NR1D2, NKIRAS1, OSR2, DHX40, GHR, NOP14,
GRK4, INPP5K, FHL2, BFSP1, CNNM3, PIK3CA, NEDD4, AGAP3, NEK7, PAN3, RMND5A, PIH1D1, CSPP1, PCIF1, TMCO4, MITF, FRAT2, BBC3, TNPO1, MFSD6, MAP3K13, EXOSC2, WIPI2, MCM7, AP4M1,
DNMBP, ZBTB10, PELI2, TGIF1, CCDC91, PNPLA7, KLHDC2, TOGARAM2, SELENOP, DEPTOR, SERINC3, XRN1, CMTM6, PLSCR5, CALD1, HDGFL2, CTDSP2, XPO7, ZNF766, C16orf89, HBP1, YTHDC1, CSRP1, GGPS1, ARID4B,
RIN2, MRTFB, RASGEF1B, MAP2K6, CMYA5, CDKL4, EAPP, KLHL38, TNFSF10, WDTC1, PKIG, PRXL2A, DHX8, ZNF366, TMBIM6, MRGPRF, DUSP11, FRAT1, SORT1, IL6ST, RNF103-CHMP3, TBC1D30, GNS, CREBL2, SH3BP4,
ZBTB2, PLEKHM3, ZNF282, KLF7, DTNA, PRKRIP1, SLC26A11, SGSH, TIMM13, DOCK1, TAF4B, ELK3, MUSK, WASF2, INSR, EXO1, CNBP, ZNF358, MTRNR2L8, CAMLG, ANO1, IMMP2L, GPBAR1, RALBP1, MEIS1,
TBC1D17, AKT1S1, UBL7, ABCA1, TSC1, GFI1B, SFXN3, PDZD7, PSMA6, RUNDC3B, C18orf63, NDRG1, KIZ, STARD10, ANKRD40, TNIP1, CMBL, VOPP1, RNASEL, DUSP10, BRAF, NINJ1, VASN, PLCE1, TNRC18,
MARCHF8, JADE2, DUSP6, EFR3A, SLC39A1, CREB3L4, ARID5B, EZH1, RRP15, TCF4, SPC24, HPCAL4, CFAP126, HOXA3, GABARAPL1, HMCN1, DPP9, ZC3H6, RPN2, CTSL, MFAP4, MBTPS1, STX5, NFATC1, ERLEC1,
ASB3, NCOA2, PTMS, HIPK1, UBN1, GLYR1, TIGD2, SMAD7, CCL2, COLEC12, YOD1, UHRF2, MMP25, WDR37, RAB40B, ZSCAN18, CREB1, AMPD3, TMEM167B, MPG, COL5A2, SULT1C4, KRT18, XXYLT1, SLC29A3,
CPED1, FAM89A, CHN2, AMACR, DDIT4, JAKMIP3, EIF2S2, ZNF250, CDK17, CLPX, SNX29, GATAD1, UMAD1, INMT, DNAJB6, SIM2, RFX3, BET1, SCRN3, CIRSR, PI4K2A, WDR48, SCN11A, RGMB, MAPK8,
NUDT3, MTRNR2L2, SHOC1, KRAS, ETV1, LIMCH1, MAT2B, GET4, AKAP10, PHF3, RCOR3, SMIM33, TCF7L2, TSFM, TCP11L2, TEPSIN, NDUFAF8, KDM2B, DOK6, FOXL1, CASP7, PFDN4, FBXL4, DNAJB2, SOS1,
ZBTB20, GSN, MKX, NFATC2, NR4A2, ARIH2, ITGB5, PHACTR2, STK35, KAT2B, RCC2, TSPAN4, BTNL8, PAIP2B, MRPS30, HEXIM1, LENG8, TPTE2, MXD4, FTL, DORIP1, ISCA1, AFAP1, EIF4G3, BEND7,
GTPBP10, MEA1, KLHDC3, BTBD8, MBNL1, FOXP1, DAZAP1, ABCA5, NADK2, EPS15, AKAP9, PLEKHO1, RIF1, ID1, CRIM1, SDHA, CCDC127, CASP12, ELAVL3, ZSWIM8, CITED2, RBM34, SMAD3, NME9, GPR108,
SUN1, MTURN, BCAS3, QRICH1, KAT6A, RICTOR, RAPGEF4, ATXN3, SH2D7, FUZ, NUPR1, TMEM50A, SMAD9, SLC25A45, CYRIB, RAD52, LOC645177, KLHL24, LINC02909, MYOZ3, CXCL8, GLO1, NKX3-2, MDM2, CDK12,
EIF4EBP2, METTL24, NEMP1, XTBD1, TNRC6B, TNFAIP1, IFT20, PANK1, PPM1A, TNIP3, DNAJC12, SUPT16H, ADGRD1, DUSP4, RNF19A, NUP210L, TBX19, ELF2, SKIDA1, RNF212B, DHRS3, SZRD1, TRIB2, RBL2, ING3,
FBXO32, CIART, MAZ, UBE2D3, TRIM23, TRAPPC13, TIPE1, SHLD3, CISD2, ST7, HUNK, ACVRL1, KCTD12, PSMD5, MAML3, GPR137B, ZNF3, ARHGEF17, DYRK2, ARHGAP21, MFAP3, FAM114A2, ABCD4, STAT1, TMEM140,
PIK3R1, BCHE, BRD3, PRICKLE1, SEC16B, MORN3, RAB4A, PPFIBP2, NTF3, PREX1, ARRDC3, TMEM43, CHCHD4, ZDHHC17, EPM2A, SGK3, MAJIN, CLEC2B, MRPL19, RANBP3L, PLSCR4, HOXB2, PON2, FXYD6-FXYD2, FXYD6,
EPC2, TKFC, DDB1, RGPD2, RGPD1, ABCF1, WDR74, COL28A1, SLC20A2, OLAH, CYP4F11, PDGFRA, TST, MPST, SQSTM1, FOXP2, FGF1, SLC44A1, HAGHL, CCDC78, SVIL, NAB1, KLC2, TOR2A, PTGS1,
WDR20, HSP90AA1, RC3H1, KLHL18, KIF9, ZNF740, CSAD, STARD13, ADI1, RPS14, LLGL2, ANKRD60, TEKT1, PPARGC1A, WFDC8, PDK4, UAP1, SNX15, MCF2L2, RCAN1, UBE2E1, TLK2, NIPAL2, JUNB, FLRT2,
CEP68, THRA, SMAD4, ARHGEF7, MED13L, BAZ2B, MIA2, H4C11, TBC1D14, LRRC2, GLRX2, ASB16, SLC39A7, RXRB, GPR52, NDUFA6, RAP2A, NEK6, CFAP410, SERTAD4, H2BC5, PPP1R12B, KLF9, HSBP1L1, GTF3C2,
PPP1R15A, RBFOX2, OGA, ARRDC2, DDX5, ZNF668, TTC33, NR1H4, JMY, SIAH1, SLC9A8, VPS13A, CAMTA1, GYPC, ODC1, MBNL2, FAM111A, ARHGEF3, CAVIN2, WIPF1, LAMB4, LIMS1, HTR3E, GFY, UGT2B28,
FOXO1, ZNF614, DEPP1, ANXA13, SPART, MED31, H3C4, H2AC7, C17orf100, ZNF880, ERBIN, DCN, ZSWIM4, TPP2, TFDP2, MNS1, GRB2, CA14, SLC22A9, SINHCAF, LSM5, CAP1, AVL9, ZNF585A, TK1,
PTCH1, MAFF, KLF6, FGFR2, SNAP25, GBGT1, CHIC2, TXNRD2, LIMS4, LIMS3, SLITRK5, LCA5, ATOH8, GXYLT1, COMMD3-BMI1, COMMD3, MEF2C, LRP1, TLE2, FAM178B, CCSAP, ABLIM1, PTTG1IP, PPT2, ST3GAL6,
NDST2, SPSB3, SLC12A6, NEDD4L, SMTNL1, XCL1, SSTR5, FAM131A, TTI2, UBALD1, FZD1, PPP1CB, TJP1, TNFRSF19, BROX, AIDA, ZC2HC1B, RIPOR3, LIFR, EMC8, COX4I1, CDC23, AFDN, ZNF227, SEPSECS,
RORA, PCDH18, KIAA0408, SLC44A5, RUNX1T1, ZNF883, HDAC7, MT2A, COQ5, TLE5, RASA3, SMC3, SPATA6L, PTK2, ABHD4, SLC45A4, ZFP36L2, SPTLC1, CCDC28A, ARIH1, REXO1, MAP4K3, PSMD7, HOXC6, HOXC4,
TM7SF2, IL17B, FAM13A, PHLDA1, LNX1, DNAJC21, CCDC117, TRIM8, CHD3, KIF20A, BRD8, ZFAND6, TBCCD1, HMGCR, NCOA5, SBDS, RBM28, WRN, TAX1BP1, PURG, WWTR1, SNX30, CD55, ANK3, PRMT8,
PCNP, CREB5, TANK, RASSF5, SMOC2, MAP3K7CL, UST, SNAP29, PI4KA, SLC39A10, GABPB1, MRPL36, DLX1, DNAJC6, TRPM6, TMCC2, PCDHAC2, KCNJ8, HSF1, PNRC1, PHC2, BRMS1L, GSTP1, ATP6V1H, ARHGAP28,
LMO4, EXT1, CRY1, ABHD12, TREML1, LIN54, DDX19B, BICRAL, MTA3, COPB2, C1QTNF7, RRM2B, RBM43, TLE1, DLC1, MYO6, CILK1, UNC5A, PDE4C, NR3C1, TXN2, EPB41L2, PPP2R5D, LMBR1L, GUCD1,
GREM2, GNB4, CDCA7L, SULT1B1, GPM6A, MGP, BOC, SEC62, RNF26, PTBP3, SLC25A25, NAIF1, MXI1, NIBAN3, DCUN1D1, RFX8, EPRS1, DNAJB4, DHX36, CD86, WHRN, SREK1, ATF3, SDCBP, CBX2,
HMGB1, ATF7, ZNF839, UBE2L5, MMP2, TBC1D15, PNRC2, CKAP2, RGS3, ARHGAP20, ZFP36L1, DESI2, C5orf34, PCDHGA3, LEKR1, TRIM2, TMEM39B, TALDO1, JMJD1C, UBL3, PTPRM, EXOSC6, ZNF610, STRADA, CCND3,
RPS27L, MSH2, ASB8, C4BPA, TESK2, MEF2D, CCN2, NRTN, CALM2, ATP6V1G1, MAPK10, IL7R, CFDP1, ITGA5, GDPD1, C6orf89, BCL2L11, VPS35, USP17L5, USP17L30, USP17L29, USP17L28, USP17L27, USP17L26, USP17L25,
USP17L24, TBC1D16, RASGRP3, LGALS8, ROBO4, TRUB1, TMPRSS13, TMEM14B, SLC38A2, NFATC4, CIC, PMCH, OR2F2, INTS6, GPR151, GPR146, ETFB, ZER1, TIPARP, RANGAP1, PTPRH, JUP, HMGB2, CHML, ZNF395,
YIPF4, VIRMA, SGPL1, PTPRD, MLLT10, GTF2H2C, GTF2H2, IFI27L2, PEX2, MKRN1, LASP1, BOP1, STK11, NDEL1, FMO1, CCDC174, ZNF788P, TP53INP2, PTRHD1, MYO18A, UTP18, MGAT1, MBTD1, H3-3A, DNAAF2,
TPM4, TOB1, SLC22A7, LMBRD1, DNMT3A, CCN5, PHYHIPL, HSP90B1, HPS6, HELZ, GBP3, CTTN, SPTBN1, KLHL36, ELOB, SRPK1, FBXL7, SP100, PPP2R3A, DDR2, DENND5B, WBP1L, STIL, REXO2, LSM4,
KAZN, GOLGA1, DCAF8, CAPSL, SMARCC1, RNF111, PRKD1, INSC, FBXL22, SACK1E, NBR1, MICU1, FMO2, PPM1H, NFE2L2, CLGN, CLASP2, APPL2, TEF, SLC25A28, SIRT4, CIMAP1C, MED17, DDX49, CPT1C,
COPE, CLPTM1L, BRD4, RAB5B, MACROD1, GLIS1, TET1, FLI1, CTTNBP2, TPR, ZNF407, ST6GALNAC6, SLC25A23, MAPK8IP3, FLACC1, SSBP2, RPL18A, CRCP, CD226, WEE1, TMEM232, THAP5, DNAJB9, CRPPA, COPG1,
OTUD7B, NIPBL, FABP4, ZCCHC10, ZNF775, C17orf58, ARID3A, TM4SF1, TCF12, H1-10, YIPF3, ST3GAL5, SERPINB6, POLR1C, FOXN3, DPY19L3, UCP3, SMARCA2, IMMT, TRAF3IP3, KMT2A, FRMPD2, CENPH, ZNF335, PRKAA2,
PIK3IP1, INO80D, CRBN, CCM2, APELA, TOP2B, TMTC1, SRI, LRRC27, TMEM100, STARD6, SPOCK2, SMIM31, PTPA, NDST4, NCKAP5, MOB4, CRAT, C18orf54, RIOK3, CLK4, CPEB2, SEMA3E, ZKSCAN8, TEX19,
SEPTIN10, RNF121, LOC100133315, KRT13, FLOT2, FAM161A, ZBTB5, TOPBP1, TF, NDUFAF2, FOXL2NB, FOXL2, ERCC8, ATP11B, CHTOP, TERF2IP, KARS1, NECAP2, LZTS2, TTC21B, BTG1, ANAPC15, MED25, RUMY2, AMDHD2,
MED16, SMC2, MYPN, KLHL20, ANKRD44, LSMEM1, FOXD3, DYNC2I1, DIAPH1, GTF2I, DDX17, TAF6, RBIS, CNPY4, ZBED8, EEF1A1, ZNF510, TRADD, TDP1, FBXL8, EFCAB11, ATG10, ANO6, KANSL3, FOXJ2

Factor: FOXF1 (forkhead box F1)
